Organism: Homo sapiens
Source: miEAA, GO Annotations indirect mature

microRNAs (492):
hsa-let-7a-5p, hsa-let-7b-5p, hsa-let-7c-5p, hsa-let-7d-5p, hsa-let-7e-5p, hsa-let-7f-2-3p, hsa-let-7f-5p, hsa-let-7g-5p, hsa-let-7i-5p, hsa-miR-1-3p, hsa-miR-1-5p, hsa-miR-100-5p, hsa-miR-101-5p, hsa-miR-103a-3p, hsa-miR-106a-5p, hsa-miR-106b-5p, hsa-miR-107, hsa-miR-10b-5p, hsa-miR-1180-3p, hsa-miR-1185-1-3p, hsa-miR-1185-2-3p, hsa-miR-1200, hsa-miR-1204, hsa-miR-1205, hsa-miR-1207-5p,
hsa-miR-122-5p, hsa-miR-1225-3p, hsa-miR-1226-3p, hsa-miR-1228-3p, hsa-miR-1228-5p, hsa-miR-1233-5p, hsa-miR-1238-3p, hsa-miR-124-3p, hsa-miR-124-5p, hsa-miR-1244, hsa-miR-1247-3p, hsa-miR-1249-5p, hsa-miR-1252-5p, hsa-miR-1255b-2-3p, hsa-miR-125a-5p, hsa-miR-125b-1-3p, hsa-miR-125b-5p, hsa-miR-1261, hsa-miR-1264, hsa-miR-128-3p, hsa-miR-1284, hsa-miR-1285-3p, hsa-miR-129-5p, hsa-miR-1294, hsa-miR-1296-3p,
hsa-miR-1297, hsa-miR-1298-5p, hsa-miR-132-3p, hsa-miR-132-5p, hsa-miR-1321, hsa-miR-135a-3p, hsa-miR-135a-5p, hsa-miR-141-5p, hsa-miR-142-3p, hsa-miR-143-3p, hsa-miR-146a-5p, hsa-miR-146b-5p, hsa-miR-148a-3p, hsa-miR-148b-3p, hsa-miR-149-3p, hsa-miR-149-5p, hsa-miR-150-3p, hsa-miR-150-5p, hsa-miR-151a-5p, hsa-miR-1537-3p, hsa-miR-155-3p, hsa-miR-155-5p, hsa-miR-15a-5p, hsa-miR-15b-3p, hsa-miR-15b-5p,
hsa-miR-16-2-3p, hsa-miR-16-5p, hsa-miR-17-5p, hsa-miR-181a-5p, hsa-miR-181b-5p, hsa-miR-181c-5p, hsa-miR-181d-5p, hsa-miR-1827, hsa-miR-183-5p, hsa-miR-185-5p, hsa-miR-186-5p, hsa-miR-18a-3p, hsa-miR-18a-5p, hsa-miR-1909-3p, hsa-miR-190a-3p, hsa-miR-1910-3p, hsa-miR-1910-5p, hsa-miR-1911-3p, hsa-miR-1915-3p, hsa-miR-192-5p, hsa-miR-193a-3p, hsa-miR-193b-3p, hsa-miR-194-3p, hsa-miR-194-5p, hsa-miR-195-3p,
hsa-miR-196a-5p, hsa-miR-196b-5p, hsa-miR-197-3p, hsa-miR-1972, hsa-miR-199a-5p, hsa-miR-19a-3p, hsa-miR-19b-3p, hsa-miR-200a-3p, hsa-miR-200b-3p, hsa-miR-200c-3p, hsa-miR-202-3p, hsa-miR-203a-3p, hsa-miR-204-5p, hsa-miR-208a-3p, hsa-miR-208a-5p, hsa-miR-208b-3p, hsa-miR-208b-5p, hsa-miR-20a-3p, hsa-miR-20a-5p, hsa-miR-20b-5p, hsa-miR-21-5p, hsa-miR-211-5p, hsa-miR-2110, hsa-miR-2116-5p, hsa-miR-214-3p,
hsa-miR-214-5p, hsa-miR-215-5p, hsa-miR-216a-5p, hsa-miR-216b-5p, hsa-miR-22-5p, hsa-miR-221-3p, hsa-miR-221-5p, hsa-miR-222-3p, hsa-miR-223-3p, hsa-miR-223-5p, hsa-miR-2355-3p, hsa-miR-23b-3p, hsa-miR-24-3p, hsa-miR-2467-3p, hsa-miR-25-3p, hsa-miR-26a-1-3p, hsa-miR-26a-5p, hsa-miR-26b-5p, hsa-miR-27a-3p, hsa-miR-27b-3p, hsa-miR-28-3p, hsa-miR-28-5p, hsa-miR-2861, hsa-miR-296-3p, hsa-miR-296-5p,
hsa-miR-297, hsa-miR-298, hsa-miR-29a-3p, hsa-miR-29a-5p, hsa-miR-29b-3p, hsa-miR-29c-3p, hsa-miR-300, hsa-miR-3065-5p, hsa-miR-3074-5p, hsa-miR-30a-3p, hsa-miR-30a-5p, hsa-miR-30b-3p, hsa-miR-30b-5p, hsa-miR-30c-2-3p, hsa-miR-30c-5p, hsa-miR-30d-5p, hsa-miR-30e-5p, hsa-miR-3124-3p, hsa-miR-3129-3p, hsa-miR-3140-3p, hsa-miR-3150b-3p, hsa-miR-3165, hsa-miR-3169, hsa-miR-3185, hsa-miR-3194-3p,
hsa-miR-3201, hsa-miR-323a-3p, hsa-miR-323a-5p, hsa-miR-324-3p, hsa-miR-324-5p, hsa-miR-330-3p, hsa-miR-331-3p, hsa-miR-335-3p, hsa-miR-335-5p, hsa-miR-338-5p, hsa-miR-342-5p, hsa-miR-346, hsa-miR-34a-5p, hsa-miR-34b-5p, hsa-miR-34c-5p, hsa-miR-3529-3p, hsa-miR-3609, hsa-miR-3612, hsa-miR-3617-5p, hsa-miR-3621, hsa-miR-3646, hsa-miR-3651, hsa-miR-365a-3p, hsa-miR-3662, hsa-miR-3663-3p,
hsa-miR-3663-5p, hsa-miR-3680-3p, hsa-miR-3684, hsa-miR-3688-3p, hsa-miR-375-3p, hsa-miR-376b-3p, hsa-miR-377-3p, hsa-miR-378a-5p, hsa-miR-378b, hsa-miR-378j, hsa-miR-379-3p, hsa-miR-380-3p, hsa-miR-3924, hsa-miR-3937, hsa-miR-3943, hsa-miR-3973, hsa-miR-411-3p, hsa-miR-423-5p, hsa-miR-424-3p, hsa-miR-424-5p, hsa-miR-4252, hsa-miR-4264, hsa-miR-4271, hsa-miR-4272, hsa-miR-4276,
hsa-miR-4277, hsa-miR-4286, hsa-miR-429, hsa-miR-4306, hsa-miR-4307, hsa-miR-4316, hsa-miR-4324, hsa-miR-4328, hsa-miR-4432, hsa-miR-4434, hsa-miR-4458, hsa-miR-4463, hsa-miR-4465, hsa-miR-4468, hsa-miR-448, hsa-miR-4495, hsa-miR-4500, hsa-miR-4509, hsa-miR-450b-5p, hsa-miR-4510, hsa-miR-4514, hsa-miR-4516, hsa-miR-4517, hsa-miR-4523, hsa-miR-4528,
hsa-miR-4531, hsa-miR-454-3p, hsa-miR-455-3p, hsa-miR-4640-3p, hsa-miR-4644, hsa-miR-4645-3p, hsa-miR-4645-5p, hsa-miR-4646-3p, hsa-miR-4649-3p, hsa-miR-4650-5p, hsa-miR-4651, hsa-miR-4673, hsa-miR-4676-5p, hsa-miR-4677-5p, hsa-miR-4679, hsa-miR-4682, hsa-miR-4689, hsa-miR-4691-5p, hsa-miR-4692, hsa-miR-4697-3p, hsa-miR-4699-3p, hsa-miR-4701-5p, hsa-miR-4708-5p, hsa-miR-4714-3p, hsa-miR-4716-5p,
hsa-miR-4722-5p, hsa-miR-4725-3p, hsa-miR-4726-3p, hsa-miR-4728-5p, hsa-miR-4733-3p, hsa-miR-4736, hsa-miR-4738-3p, hsa-miR-4739, hsa-miR-4744, hsa-miR-4755-3p, hsa-miR-4755-5p, hsa-miR-4756-5p, hsa-miR-4763-3p, hsa-miR-4767, hsa-miR-4770, hsa-miR-4775, hsa-miR-4777-5p, hsa-miR-4779, hsa-miR-4782-5p, hsa-miR-4784, hsa-miR-4786-3p, hsa-miR-4791, hsa-miR-4795-3p, hsa-miR-4795-5p, hsa-miR-4796-3p,
hsa-miR-483-3p, hsa-miR-484, hsa-miR-485-5p, hsa-miR-488-5p, hsa-miR-491-5p, hsa-miR-492, hsa-miR-499a-5p, hsa-miR-5003-5p, hsa-miR-5004-3p, hsa-miR-5006-3p, hsa-miR-5007-5p, hsa-miR-5008-5p, hsa-miR-5011-5p, hsa-miR-504-5p, hsa-miR-505-3p, hsa-miR-505-5p, hsa-miR-507, hsa-miR-511-3p, hsa-miR-513b-3p, hsa-miR-518c-3p, hsa-miR-518c-5p, hsa-miR-518d-5p, hsa-miR-518e-5p, hsa-miR-518f-5p, hsa-miR-5190,
hsa-miR-5193, hsa-miR-5196-3p, hsa-miR-5197-5p, hsa-miR-519a-5p, hsa-miR-519b-5p, hsa-miR-519c-5p, hsa-miR-519d-3p, hsa-miR-520c-5p, hsa-miR-520d-5p, hsa-miR-520g-3p, hsa-miR-520h, hsa-miR-522-5p, hsa-miR-523-5p, hsa-miR-524-5p, hsa-miR-526a-5p, hsa-miR-526b-3p, hsa-miR-541-3p, hsa-miR-544b, hsa-miR-548ag, hsa-miR-548ah-5p, hsa-miR-548ai, hsa-miR-548az-5p, hsa-miR-548ba, hsa-miR-548c-3p, hsa-miR-548e-5p,
hsa-miR-548n, hsa-miR-548t-5p, hsa-miR-552-5p, hsa-miR-556-5p, hsa-miR-557, hsa-miR-5580-3p, hsa-miR-5583-3p, hsa-miR-5583-5p, hsa-miR-5586-3p, hsa-miR-5587-3p, hsa-miR-5591-3p, hsa-miR-561-3p, hsa-miR-568, hsa-miR-5683, hsa-miR-5691, hsa-miR-5692a, hsa-miR-5693, hsa-miR-5697, hsa-miR-570-3p, hsa-miR-570-5p, hsa-miR-5700, hsa-miR-5702, hsa-miR-5703, hsa-miR-5706, hsa-miR-575,
hsa-miR-576-3p, hsa-miR-577, hsa-miR-584-3p, hsa-miR-587, hsa-miR-588, hsa-miR-589-5p, hsa-miR-590-3p, hsa-miR-605-5p, hsa-miR-6074, hsa-miR-608, hsa-miR-6083, hsa-miR-6088, hsa-miR-6089, hsa-miR-612, hsa-miR-6127, hsa-miR-6129, hsa-miR-6130, hsa-miR-6133, hsa-miR-615-3p, hsa-miR-6165, hsa-miR-622, hsa-miR-623, hsa-miR-624-3p, hsa-miR-625-5p, hsa-miR-627-3p,
hsa-miR-633, hsa-miR-638, hsa-miR-641, hsa-miR-643, hsa-miR-650, hsa-miR-6502-3p, hsa-miR-6511a-5p, hsa-miR-6511b-5p, hsa-miR-654-5p, hsa-miR-660-3p, hsa-miR-660-5p, hsa-miR-663a, hsa-miR-665, hsa-miR-670-3p, hsa-miR-671-5p, hsa-miR-6722-3p, hsa-miR-6731-5p, hsa-miR-6749-3p, hsa-miR-6750-3p, hsa-miR-6751-5p, hsa-miR-6752-5p, hsa-miR-6753-5p, hsa-miR-6756-5p, hsa-miR-676-3p, hsa-miR-6760-5p,
hsa-miR-6764-5p, hsa-miR-6766-5p, hsa-miR-6769a-5p, hsa-miR-6769b-5p, hsa-miR-6778-5p, hsa-miR-6780b-5p, hsa-miR-6785-5p, hsa-miR-6792-3p, hsa-miR-6795-3p, hsa-miR-6795-5p, hsa-miR-6797-5p, hsa-miR-6803-5p, hsa-miR-6805-3p, hsa-miR-6808-5p, hsa-miR-6811-5p, hsa-miR-6815-3p, hsa-miR-6820-5p, hsa-miR-6825-5p, hsa-miR-6828-5p, hsa-miR-6832-3p, hsa-miR-6835-5p, hsa-miR-6839-5p, hsa-miR-6840-3p, hsa-miR-6842-5p, hsa-miR-6858-3p,
hsa-miR-6858-5p, hsa-miR-6880-5p, hsa-miR-6882-5p, hsa-miR-6883-5p, hsa-miR-6887-5p, hsa-miR-6893-5p, hsa-miR-7-5p, hsa-miR-7110-5p, hsa-miR-7150, hsa-miR-7152-3p, hsa-miR-7152-5p, hsa-miR-7153-5p, hsa-miR-744-5p, hsa-miR-759, hsa-miR-765, hsa-miR-766-3p, hsa-miR-766-5p, hsa-miR-7845-5p, hsa-miR-8071, hsa-miR-8073, hsa-miR-8076, hsa-miR-8084, hsa-miR-8085, hsa-miR-8087, hsa-miR-873-5p,
hsa-miR-876-3p, hsa-miR-877-3p, hsa-miR-877-5p, hsa-miR-888-5p, hsa-miR-892b, hsa-miR-9-5p, hsa-miR-92a-1-5p, hsa-miR-92a-2-5p, hsa-miR-92a-3p, hsa-miR-93-5p, hsa-miR-934, hsa-miR-935, hsa-miR-937-5p, hsa-miR-940, hsa-miR-944, hsa-miR-96-5p, hsa-miR-98-5p

microRNA set: positive regulation of intrinsic apoptotic signaling pathway (GO:2001244)
